# Stat4 (signal transducer and activator of transcription 4) (part 1 of 3)

Organism: Mus musculus
Source: UniBind robust binding sites
Method: ChIP-seq peaks with a well-placed motif match, within 1000 bases of a transcription start site; from most of the collection's experiments

Genes with a site, most supported first (9171):
Il18rap, Gm31812, Arhgap30, Sde2, Stx11, Man1a, Gm16998, Snrpd3, Gucd1, Dazap1, Uqcrq, Irf1, Psmd3, ENSMUSG00000085955, Qtgal, Smc6, Gen1, Timm9, 2700049A03Rik, Ubr7, Gm20604, Gon7, Gm28051, Hsp90aa1, Sugct,
Mplkip, Ippk, Rnf44, Clptm1l, Serinc5, Rnf31, Psme2, Irf9, Tpt1, Gm4285, Chkb, ENSMUSG00000079242, Gm44502, Nfkbiz, Atp5po, ENSMUSG00000087190, Mrpl18, Tcp1, Crebrf, Cuta, Nfkbie, Ccnd3, Gm7400, Ptpn2, Shoc2,
Bbip1, Zbp1, Atp11b, Mcl1, Gm43121, Gclm, Fastk, Htt, Nfxl1, ENSMUSG00000105826, Sbno1, ENSMUSG00000099144, C87436, 2310001H17Rik, Gm44698, Gm16174, Akt2, Nkg7, Btbd1, Ppme1, C2cd3, Pgap2, Nup98, Nsmce1, Irf2,
Gm16675, Gatad2a, Usp38, Katnb1, Kars1, Terf2ip, Birc3, Arih1, Stag1, Huwe1, Eloc, D030040B21Rik, Il18r1, Hspd1, Hspe1, Atg16l1, Dtymk, Slc41a1, Atf6, ENSMUSG00000053925, Cfap126, Desi2, Psen2, Gm31728, Gm32250,
Tnfaip3, Zbtb24, Egr2, Cabcoco1, Agpat3, Gm47992, Sbno2, Gadd45b, Sirt6, Ttc41, Bltp3b, Glipr1, Helb, ENSMUSG00000040195, ENSMUSG00000087163, Thg1l, Mir7671, Rapgef6, Tnip1, Iba57, Srebf1, Akap10, Trpv2, Polr2a, Snf8,
ENSMUSG00000085586, ENSMUSG00000093004, Eif1, Stat5a, Stat3, Mtnap1, Vcf1, Socs3, Rab10os, Nfkbia, Arf6, ENSMUSG00000052673, Gpatch2l, Adck1, Gm5655, Tshr, Cep128, ENSMUSG00000085603, Acot13, Tdp2, Ripk1, Serpinb6a, Nup153, Zfp58, Cast,
Slf1, 2210408I21Rik, Atg10, Aggf1, ENSMUSG00000114586, Nudt13, Ankrd28, Parp2, Rpph1, Mrpl52, Sap18, Mir3077, Rictor, Eny2, Nudcd1, Utp23, ENSMUSG00000093387, Plec, Txn2, Mcrs1, 1700120C14Rik, Dazap2, ENSMUSG00000097093, Slc61a1, Mzt2,
Ube2l3, Bcl6, Gm37419, Lpp, Runx1, Morc3, ENSMUSG00000116927, Tedc2, Rab5a, Tnfsf14, Rhoq, Mettl4, 2700099C18Rik, Crem, Wac, ENSMUSG00000117505, Taf4b, Ino80c, Tmed7, Eif1a, Srfbp1, Grpel2, 1500015A07Rik, Cxxc1, Cndp2,
ENSMUSG00000024869, Gm16312, Nudt8, 4833408A19Rik, Fas, ENSMUSG00000117848, Nfkb2, Cdnf, Msantd7, Hspa14, Surf6, ENSMUSG00000108210, Orc4, Mbd5, Dcaf17, Mettl8, Ubr1, Dtwd1, Zfp1001, H13, ENSMUSG00000093063, Ttc14, Gatb, ENSMUSG00000085527, Muc1,
Crtc2, Wdr77, Atp5pb, Gm42890, Cd53, Gnai3, Alg14, Gbp5, Gbp7, B4galt1, Zfp189, Mrpl50, Mob3c, Nsun4, Macf1, Stk40, Rpa2, Hnrnpr, Camta1, Ccnl2, Gm10463, Gm43852, Nelfa, Tbc1d1, Tmem33,
Gm40314, Ociad1, Dr1, Orai1, ENSMUSG00000106555, Snrnp35, Rabgef1, Spdye4b, Rbak, Aimp2, ENSMUSG00000079109, Gtf3a, ENSMUSG00000097321, Bet1, Gcc1, Trbv1, Gm38276, Rpia, Eif2ak3, Tgoln1, Cct7, Pradc1, Bhlhe40, 0610040F04Rik, Lpar5,
Etv6, Gpr19, 2810454H06Rik, H4c16, Gm43969, Zfp865, Opa3, Gsk3a, Cic, Rab4b, Zfp36, Zfp568, ENSMUSG00000104113, Vrk3, Zfp473, Pih1d1, Aldh16a1, Chaserr, Gm45206, Gm44851, Whamm, Mrpl48, Rab6a, Lrrc51, Trim21,
Fhip1b, Gm45885, Mrpl17, Arl6ip1, Eif3c, Gm25579, Kctd13, Lsm4, Slc35e1, ENSMUSG00000097000, Gm45449, ENSMUSG00000118643, Nlrc5, ENSMUSG00000097194, Irf8, Trappc2l, Galns, Casp4, Med17, Zfp317, Icam1, Mpzl3, Gm48840, Gtf2a2, Sltm,
Cox7a2, Dnajc13, Gm37563, Cish, Gm17040, Arih2, Myd88, Wdr48, Gm2449, Prps1, Rb1cc1, ENSMUSG00000090031, Ncoa2, Fam168b, Arid5a, Cox5b, Rpl31, Ccdc150, Mob4, Clk1, Mettl21a, Gm28982, Arpc2, Glb1l, Stk16,
Dock10, Mff, ENSMUSG00000097564, Ptma, Asb1, Ndufa10, Thap4, Atg4b, Ddx18, Actr3, Ccnt2, 2900009J06Rik, Zranb3, R3hdm1, Ubxn4, Elk4, Snrpe, Camsap2, Zbtb41, Ivns1abp, ENSMUSG00000100954, Swt1, Trmt1l, Tor1aip2, Gas5,
Gm26224, Gm22357, Gm22489, Suco, Mettl13, Scyl3, Nuf2, Uap1, Gm37748, Ndufs2, Usf1, Alyref2, ENSMUSG00000094668, ENSMUSG00000104351, Cox20, ENSMUSG00000086350, Tfb2m, Cnst, Nvl, Cnih4, Angel2, D730003I15Rik, Mthfd1l, ENSMUSG00000112146, ENSMUSG00000019865,
Vta1, Ccdc28a, ENSMUSG00000096977, Mtfr2, Rps12, Gm23130, Samd3, Rpf2, Amd1, Atg5, Gm49339, Lilrb4b, Lilrb4a, Septin10, Sowahc, Eif4ebp2, Ccar1, Herc4, ENSMUSG00000045391, Cdc34, Arhgap45, Atp5f1d, Sppl2b, Lsm7, Tdg,
Nfyb, Txnrd1, Gm38560, Hsp90b1, ENSMUSG00000092686, Cradd, Atp2b1, Ccdc59, Mettl25, Thap2, Zfc3h1, Nup107, Ddit3, ENSMUSG00000092384, LOC139637967, Naca, Myl6b, Rpl41, Pa2g4, Rnf185, 8430429K09Rik, Xbp1, Dbnl, Ccm2, Gm24000,
Actr2, Rel, Ppp4r3b, ENSMUSG00000086725, Prorsd1, ENSMUSG00000085165, Dock2, Ublcp1, Mgat1, Gm12195, Maml1, Hspa4, Csf2, Slc36a1os, 4930412M03Rik, Ubb, ENSMUSG00000087120, Lrrc75a, Mmgt2, Borcs6, ENSMUSG00000072809, Per1, Mpdu1, Mir1934, Mir22hg,
Crk, Nsrp1, Mir423, Nek8, Tlcd1, Ift20, Tnfaip1, Pex12, Ap2b1, Ccl4, Usp32, Cltc, Nme1, Nme1-nme2, Atp5mc1, Nfe2l1, Cwc25, Ikzf3, Rundc1, Gm27029, Ptges3l, Gosr2, C130046K22Rik, Smarcd2, Snord104,
Gm22711, ENSMUSG00000105884, Polg2, Fdxr, Mcrip1, Alyref, Anapc11, Wdr45b, Cpsf3, ENSMUSG00000062352, Rps7, Sypl1, 4933406C10Rik, Dnajb9, Mir5627, Scfd1, Eapp, ENSMUSG00000096349, Psma6, Mipol1, Prps1l3, Mis18bp1, Jkamp, L3hypdh, Wdr89,
Fntb, Max, ENSMUSG00000112545, Erh, Slc39a9, Susd6, Gm47941, Ptgr2, Abcd4, Isca2, Npc2, Batf, Ahsa1, Vipas39, ENSMUSG00000106561, Ddx24, Serpina3f, Serpina3g, Vrk1, Gtpbp4, H3c7, H3c6, H2bc8, H2ac8, ENSMUSG00000104771,
H4c1, Prpf4b, ENSMUSG00000113170, Cage1, Bloc1s5, Gm47400, Secisbp2, Sptlc1, Faf2, Tut7, ENSMUSG00000114354, Ctla2b, Gm49392, Zfp429, Exoc3, Rasa1, Cox7c, Tmem167, Xrcc4, Zcchc9, Tent2, Gfm2, Nsa2, Ppwd1, Cenpk,
Zswim6, Il6st, Pelo, Gm10734, Mrps30, ENSMUSG00000097411, Top2b, Rpl15, Nkiras1, Saysd1, Mrps16, Sec24c, Pde12, ENSMUSG00000096052, Mir7672, Dcp1a, Ddhd1, Mir5131, Ap5m1, Exoc5, Gm49342, Pnp, Mettl3, Oxa1l, Ngdn,
Mphosph8, Btf3-ps18, Sacs, Hmbox1, Ints9, Bin3, Gpalpp1, Nufip1, Pibf1, Dis3, Mir5130, Kctd12, Cln5, Ubac2, ENSMUSG00000102112, Gpr18, Tm9sf2, ENSMUSG00000085615, Tars1, Zfp622, Atad2, Cyrib, Gm37042, Gfus, Puf60,
Vps28, Il2rb, Gm36738, Maff, Apobec3, Ep300, ENSMUSG00000080527, ENSMUSG00000103520, Rangap1, Snu13, Ncaph2, Lmf2, Ccnt1, ENSMUSG00000091050, Zfp740, Copz1, Anks3, Dnaaf8, Eef2kmt, Rsl1d1, 2610020C07Rik, Gspt1, Mir1945, Marf1, Klhl24,
Abcf3, Gm15760, Dnajb11, Tbccd1, Eif4a2, Ccdc50, Opa1, Tfrc, Gsk3b, Adprh, Timmdc1, Tmem39a, Rmp64, Cd47, Zbtb11, Tomm70a, Nsun3, Hspa13, Gm49604, D16Ertd472e, Mir155hg, Cct8, B130034C11Rik, Ifnar2, Ifnar1,
Itsn1, Cryzl1, Sytl3, Mpc1, Prkn, Pacrg, Wtap, Wdr27, 1600012H06Rik, Gm5165, Zfp51, Gm49691, Zfp983, ENSMUSG00000117070, Traf7, Snord60, Rab26os, Rps2, Snora64, Snora78, ENSMUSG00000090101, Uqcc4, ENSMUSG00000087693, Cmtr1, Akap8,
Tap1, Psmb9, Polh, Xpo5, Pex6, Tomm6, Tomm6os, Nfya, Oard1, Fem1a, Micos13, Clpp, Gpr108, Vav1, Washc1, Strn, Srsf7, Ttc39d, Eml4, Prepl, Camkmt, Pigf, Cript, Map3k8, 4833419F23Rik,
Gm50096, Rab18, Osbpl1a, Iws1, Wdr36, Etf1, Ankhd1, Lars1, Tnfaip8, Phax, Aldh7a1, Rps14, Hmgxb3, Fbxo38, Spink10, Napg, Gm50228, Tcf4, Smad4, Atp9b, Gm10524, Zfp236, Ndufs8, Ndufv1, Sf3b2,
Gm50203, Rela, Znhit2, Cdca5, Zfpl1, Ppp2r5b, Ehd1, Gm14963, Mark2, Hnrnpul2, Ttc9c, Ubxn1, B3gat3, Eml3, Rom1, Tut1, Eef1g, Fth1, Sdhaf2, Cpsf7, Tmem138, Cyb561a3, Ccdc86, Osbp, Zfp91,
Lpxn, Gm44505, Zfand5, 1110059E24Rik, Abhd17b, Pum3, Cstf2t, Rrp12, Gm46644, Oga, Wbp1l, Taf5, Csf2ra, Atp5f1c, Kin, Il2ra, Arl5b, Nsun6, ENSMUSG00000081619, Acbd5, Anapc2, Ssna1, Man1b1, Pmpca, Entr1,
Setx, Urm1, Gle1, Lrrc8a, ENSMUSG00000100747, Mapkap1, Rpl35, Tank, Scrn3, Cirsr, Gm13686, Arhgap1, Zfp408, Cstf3, Nusap1, Oip5, AV039307, Ttbk2, Spg11, Spata5l1, Cops2, Galk2, Gabpb1, ENSMUSG00000098024, Snrnp200,
1810024B03Rik, Morrbid, Chchd5, Vps16, Pced1a, Tmem230, Cds2, Xrn2, Csnk2a1, Bcl2l1, Tpx2, Edem2, Cnbd2, Scand1, Rab5if, 5430405H02Rik, Ppp1r16b, Oser1, ENSMUSG00000099632, Ttpal, Stk4, Sys1, Gm14302, Gm20458, Pcif1,
Zmynd8, Slc9a8, Ube2v1, Rps21, Mir3091, Pik3ca, Plk4, 4930577N17Rik, Elf2, Naa15, Serp1, Eif2a, Slc33a1, Tiparp, 4931440P22Rik, Ccnl1, Gm37305, Ift80, Smc4, Pdcd10, Rps3a1, Gm37933, Khdc4, Gm43714, Tpm3,
Notch2, Wars2, Gdap2, Wdr3, Nras, Lrig2, ENSMUSG00000105659, Csf1, Cyb561d1, Rnpc3, Sass6, Trmt13, Gar1, Ints12, Gstcd, Nfkb1, Lamtor3, Gm43689, Trmt10a, Mttp, Gbp2, Srsf11, Rps20, Gm24016, Virma,
Otud6b, Ripk2, Parail, Wwp1, Ufl1, Casp8ap2, Akirin2, Rars2, Orc3, Smim8, Ndufb6, Dnaja1, Mir207, Atosb, Tln1, Creb3, Trmo, Col15a1, Nipsnap3b, Hsdl2, Prpf4, Cdc26, Rps6, Caap1, Mysm1,
ENSMUSG00000086251, Pde4b, Magoh, Cpt2, Cc2d1b, Gm12743, Rps8, Gm26330, Snord55, Elovl1, Cap1, Dnali1, Snip1, Zc3h12a, Adprs, AU040320, Ncdn, Srsf4, Fam76a, Arid1a, Hmgn2, Syf2, Lypla2, Mul1, Szrd1,
Pik3cd, Park7, Klhl21, Gm9768, A430005L14Rik, Dffb, Cep104, Rer1, Morn1, Cdk11b, Gm16023, Noc2l, Orc5, 6030443J06Rik, ENSMUSG00000106269, Rheb, Cenpa, ENSMUSG00000101678, Gtf3c2, Eif2b4, Snx17, Zfp513, Ppm1g, Zfp512, ENSMUSG00000106950,
Fam53a, ENSMUSG00000097271, Tmem129, Tacc3, Tnip2, Tbc1d14, Zbtb49, Lyar, ENSMUSG00000029089, Slc30a9, Srd5a3, Ythdc1, Cox18, Ankrd17, Nudt9, Gm43545, Sart3, Iscu, Kctd10, Ube3b, Git2, Acad10, Brap, Vps29, Rad9b,
Gtf2h3, Eif2b1, Aacs, Vkorc1l1, Abhd11, Bcl7b, Plod3, Znhit1, Spacdr, Ap4m1, Mcm7, Gpr146, Wipi2, Pan3, Pomp, Lsm8, ENSMUSG00000106874, Ing3, Snd1, Rbm28, Tnpo3, Zc3hav1, Ubn2, Luc7l2, Gm28053,
Gimap5, Hnrnpa2b1, Cbx3, Tax1bp1, Gm43966, Gars1, Gadd45a, E230016M11Rik, Krcc1, Mir8112, Pole4, Aup1, Htra2, Mogs, 1600020E01Rik, Isy1, Tmem43, Chchd4, Tmf1, Thumpd3, Gm43868, Atg7, Rpl32, Snora7a, Hnrnpf,
ENSMUSG00000042087, Gm43863, Wnk1, Kdm5a, Phb2, Emg1, Grcc10, Rnu7, Cops7a, Zfp384, Ccnd2, Parp11, Klrk1, Wbp11, BC049715, Etfrf1, Dnai7, Rpl28, Zfp628, Epn1, Zfp446, Nop53, ENSMUSG00000093249, Napa, Zfp94,
Smg9, Irgq, Gm53033, Bckdha, Exosc5, Ccdc97, Rps16, ENSMUSG00000077711, Zfp84, Cep89, Faap24, Zfp715, Zfp719, Emc10, Garin5a, Atf5, ENSMUSG00000074141, Nup62, Ap2a1, Scaf1, Rps11, Sphk2, Rpl18, Herc2, Gm34121,
Mphosph10, Mcee, Asb7, Lins1, Lrrc28, 3110040N11Rik, Gm45016, Picalm, Crebzf, Rps3, Snord15a, Pold3, Coa4, Anapc15, Trim12a, Gm15133, Eif3f, Rpl27a, Snora3, Tmem41b, Uqcrc2, Gm45112, Cog7, Gm44987, Ppp4c,
AI467606, Prr14, Rnf40, Cfap119, Zfp668, Zfp646, Zfp696, Sec23ip, Rnh1, Gm26143, Tssc4, Snapc2, Lig4, Abhd13, Ing1, Golga7, Gm45412, Letm2, ENSMUSG00000043794, Nsd3, Lsm1, Bag4, Thap1, Tnks, ENSMUSG00000054247,
Cfap97, Zfp869, Ndufa13, Tssk6, Slc25a42, Arrdc2, Ocel1, Klf2, Cherp, Mcm5, Noazfp, Rad23a, Farsa, Rnaseh2a, Junb, Aktip, Ap1g1, Sprtn, Exoc8, Mtmr2, Yipf2, Timm29, Prkcsh, Odad3, Prdm10,
ENSMUSG00000099025, Dcps, Srpra, Foxred1, Hspa8, Cbl, Slc37a4, Csk, Arid3b, Gm20275, Usp3, Atr, 1700065D16Rik, Topbp1, Dcaf1, Rassf1, Rhoa, Tcta, Usp19, Qars1, Shisa5, Trex1, Smarcc1, Pdcd6ip, Ubp1,
Cmtm6, Eomes, Gm33460, Csrnp1, Slc25a38, Rpsa, Ano10, Rlim, Mrpl15, Vcpip1, Gm39590, Arfgef1, Zap70, Tsga10, Gm26805, Eif5b, Txndc9, Cnot11, Tpp2, Slc39a10, Osgepl1, Asnsd1, Gm28551, Asdurf, Sf3b1,
Mars2, Gm37760, Nbeal1, Raph1, Pikfyve, Idh1, Bard1, ENSMUSG00000093956, Aamp, Pnkd, Cnot9, Usp37, Stk11ip, Mir8096, Capn10, Pask, Ppp1r7, Phlpp1, Gm20753, Kdsr, Tsn, Clasp1, Slc35f5, Mdm4, Gm29257,
Ptprc, Dennd1b, Gm37045, Uchl5, Ro60, Gm29170, Dhx9, Ier5, Tor1aip1, Cacybp, 4933417C20Rik, Cenpl, Dars2, Fasl, Slamf7, Ncstn, Copa, Pigm, Ahctf1, ENSMUSG00000073486, Taf1a, Rrp15, ENSMUSG00000097784, Flvcr1, ENSMUSG00000097845,
Batf3, ENSMUSG00000094131, Traf3ip3, Hsd11b1, A330023F24Rik, Gm16897, Rmnd1, Dcph1, Esr1, Pcmt1, Lats1, Katna1, Shprh, Ahi1, Sgk1, Epb41l2, Tspyl1, ENSMUSG00000097742, Cdk19, Afg1l, Snx3, Pdss2, Ranbp2, P4ha1, Dnajb12,
Sgpl1, Prf1, Sar1a, ENSMUSG00000112581, Ddx50, Tfam, Pofut2, Gm10941, Slx9, Itgb2, Ube2g2, Pwp2, Tpgs1, Rps15, Adat3, Scamp4, Mob3a, Ap3d1, Sf3a2, Plekhj1, Oaz1, Timm13, Sgta, Dapk3, ENSMUSG00000053603,
Cactin, BC025920, Washc4, Prdm4, ENSMUSG00000054027, Actr6, Ikbip, Apaf1, Mrpl42, Ube2n, Gm33377, Btg1, Gm48851, Krr1, Cct2, Cpsf6, Mdm2, Rap1b, Ifng, Gm49751, Tmbim4, ENSMUSG00000112417, Mon2, Atp5f1b, ENSMUSG00000111947,
Stat2, Pan2, Nabp2, Zc3h10, Rps26, Dnajc14, Drg1, Osm, Nf2, Polm, Pold2, Ddx56, Ogdh, Ppia, Tbrg4, Gm11998, Sec61g, Fbxo48, Eldr, Ppp3r1, C1d, Aftph, Cct4, Usp34, Fancl,
Mpg, Fbxw11, Pank3, Ccng1, Gm12148, Pwwp2a, Clint1, Cyfip2, Med7, Trim41, Zfp62, Sqstm1, Canx, Hnrnpab, N4bp3, Trappc2b, Ppp2ca, ENSMUSG00000093006, Skp1, Atox1, G3bp1, Trim17, H2ac25, H2bc26, ENSMUSG00000106175,
Dhrs7b, Grap, Cyb5d1, Naa38, Eif5a, Gabarap, Phf23, Pfn1, Spag7, Med31, 4930563E22Rik, Cluh, Srr, Smg6, Ywhae, Vps53, Poldip2, Vma12, Rhot1, Zfp207, Rffl, Slfn10, Heatr6, Dhrs11, 4930502E09Rik,
Bcas3, Supt4a, Utp18, Mbtd1, Spag9, Phb1, Ube2z, Sp2, Gm12359, Casc3, Wipf2, Cnp, Rpl27, Nbr1, Brca1, Rdm1, ENSMUSG00000065767, Dhx8, Map3k14, ENSMUSG00000078635, Gm11714, Prkar1a, Rpl38, Nt5c, Gga3,
Mrps7, Grb2, Exoc7, Ubald2, Sphk1, Mfsd11, Srsf2, Tnrc6c, ENSMUSG00000085434, Usp36, Cant1, Endov, A930037H05Rik, 0610009L18Rik, Actg1, Mir6935, Mrpl12, Arhgdia, ENSMUSG00000102881, Aspscr1, Asxl2, 1110002L01Rik, Dnmt3a, Pdia6, Adam17,
Gm49586, Rrm2, Hbp1, G2e3, Strn3, Sec23a, Klhl28, Togaram1, 9330151L19Rik, Gm49383, Arid4a, 3110056K07Rik, Ppm1a, Zbtb1, Zbtb25, Churc1, Atp6v1d, Eif2s1, Exd2, Srsf5, ENSMUSG00000112880, S2bpcox16, Synj2bp, Gm17191, ENSMUSG00000091947,
Psen1, Riox1, Gm26571, Fam161b, Coq6, Fos, Slirp, ENSMUSG00000079036, Gm26839, Gm10433, Gm48296, Glrx5, ENSMUSG00000113722, Papola, Mok, 4921507G05Rik, Eif5, ENSMUSG00000103898, Heatr1, B3galnt2, Ggps1, Arid4b, Psma2, Mrpl32, Cdk13,
Trim27, H4c9, H2bc9, H3c1, Mrs2, Serpinb6b, ENSMUSG00000114665, Riok1, Pak1ip1, A730081D07Rik, Mylip, Fam8a1, Cenpp, Nol8, Sema4d, Thoc3, Uimc1, Tmed9, Naa35, Isca1, ENSMUSG00000089875, Ctla2a, Gm49391, Fancc, Zfp759,
Rsl1, Zfp458, Zfp456, Gm28041, Zfp729b, Pdcd6, Ell2, Rfesd, Cetn3, ENSMUSG00000097793, ENSMUSG00000113631, Iqgap2, Poc5, Ankra2, Utp15, Btf3, Gm9828, Ptcd2, Mrps27, Bdp1, Rad17, ENSMUSG00000052293, ENSMUSG00000078941, Erbin, Cwc27,
Srek1ip1, Pde4d, Mir1904, Paip1, Fhit, Cep15, Gm49355, Il3ra, Slc4a7, Ecd, Fam149b, Zswim8, Kat6b, Selenok, Pbrm1, Gnl3, Eaf1, Mettl6, Dph3, Oxnad1, Tspan14, Psmc6, Naa30, Gm49256, Chd8,
Gm43766, Dad1, Abhd4, Acin1, 1700123O20Rik, Tm9sf1, Gm49747, Gmpr2, Nedd8, Tinf2, Gm49067, Dhrs1, Nop9, Gzmb, Wdfy2, Mir8098, Fdft1, ENSMUSG00000114446, Ppp3cc, Fndc3a, Cog3, Gm30246, Kbtbd7, Bora, Mzt1,
ENSMUSG00000088971, Ndfip2, Tgds, Abcc4, Stk24, Rpl37, Ptger4, Sub1, Golph3, 1810049J17Rik, Drosha, 6030458C11Rik, Otulin, Otulinl, Marchf6, Rpl30, ENSMUSG00000115685, Pabpc1, Slc25a32, Dcaf13, Eif3h, Rad21, Ext1, Taf2, Zhx2,
Derl1, Ndufb9, Tatdn1, Gm19510, Myc, Phf20l1, Naprt, Ccdc166, Scrib, Exosc4, Slc39a4, Eif3d, Ift27, Gm49694, Ankrd54, Polr2f, 1700088E04Rik, Ddx17, ENSMUSG00000116125, Xrcc6, Desi1, Cyb5r3, Gm49463, Mcat, Siral2,
Creld2, Alg12, Gxylt1, Twf1, Scaf11, Hdac7, Pfkm, Senp1, ENSMUSG00000097150, Kansl2, Prkag1, Lmbr1l, Tuba1a, Gm49450, Dip2b, Aaas, Gm36246, Prr13, Naa60, Gm20695, Hapstr1, ENSMUSG00000093897, Litaf, Txndc11, ENSMUSG00000076258,
Rrn3, Mir484, Thap7, Gm49785, Prodh, Ranbp1, Trmt2a, Hira, Mrpl40, Klhl6, Eif4g1, Rfc4, ENSMUSG00000116733, Gm31814, Acap2, Ncbp2, Ncbp2as2, Wdr53, Fbxo45, Rnf168, Pcyt1a, Zfp148, 1700007L15Rik, Ccdc14, Kpna1,
ENSMUSG00000086324, Eaf2, Golgb1, Gm49599, Lrrc58, Cox17, ENSMUSG00000095464, ENSMUSG00000097576, 4932412D23Rik, Usf3, Gtpbp8, Atg3, Slc35a5, Cd96, ENSMUSG00000087066, ENSMUSG00000102101, Trmt10c, Tfg, 4930453N24Rik, Mrpl39, Usp16, Urb1, Cfap298, ENSMUSG00000116607, Donson,
Gm10785, Hlcs, Vps26c, Psmg1, Brwd1, ENSMUSG00000117289, Gm21926, Scaf8, Sft2d1, 4930506C21Rik, Gm49987, ENSMUSG00000085705, Psmb1, Tbp, Pdcd2, Gm6712, Ppp2r1a, Gm49761, Zfp52, 9330136K24Rik, Elob, Kctd5, Ift140, Cramp1, Tsr3,
Gnptg, Ube2i, Rhot2, Rab40c, Axin1, Lemd2, Hsf2bp, Zfp871, ENSMUSG00000091968, Cyp4f13, Hnrnpm, Kifc1, Rgl2, Rps18, Vps52, Slc39a7, Rxrb, Gm20427, Nelfe, Skic2, Ddx39b, Gm22589, Mdc1, Dhx16, H2-T22,
Gm6034, Ppp1r11, H2-M3, Enpp4, Vegfa, Abcc10, Srf, Satb1, Sgo1, Sh3gl1, Ticam1, Rpl36, Gtf2f1, ENSMUSG00000109739, ENSMUSG00000073374, Ndc80, Mettl4-ps1, Wdr43, ENSMUSG00000117637, Birc6, Fam98a, Heatr5b, Gpatch11, Cebpz, Ndufaf7,
Cyp1b1, Lrpprc, Socs5, Fbxo11, Mtpap, Zfp438, Esco1, Gm50063, Trappc8, Zfp24, Apc, Gm10548, Srp19, Hspa9, Ube2d2a, Slc35a4, Apbb3, Taf7, Diaph1, Ndfip1, Rbm27, Gm4013, Tcerg1, Lmnb1, Csnk1a1,
Adrb2, Gm9949, Txnl1, Chmp1b, Gm50169, Poli, Mbd2, Mbd1, Rpl17, Gm23301, Snord58b, Pias2, Epg5, Nfatc1, Zfp407, Tbc1d10c, Ppp1ca, Gm50251, Rce1, Yif1a, Cfl1, Vps51, Stip1, Cox8a, Tmem179b,
Snora57, 1810009A15Rik, Mir5136, Gm49416, Prpf19, AW112010, Gm45116, Vps13a, ENSMUSG00000046388, D030056L22Rik, Cd274, Kif20b, Btaf1, Gm27042, Zfp518a, Mir8092, Tm9sf3, Pgam1, Pi4k2a, Zfyve27, Bloc1s2, Nolc1, Add3, ENSMUSG00000097636, Dusp5,
Gm50394, Pdcd4, Rpp38, Fam107b, Prpf18, Taf3, ENSMUSG00000103570, Rbm17, Yme1l1, Mastl, Tor4a, Tubb4b, Ndor1, Tmem203, Paxx, Traf2, Edf1, Ubac1, Gtf3c5, Zdhhc12, Tbc1d13, Nup188, Dolk, Ptpa, Cstad,
Tor1b, Usp20, Nup214, Golga2, Swi5, Cdk9, Mir2861, Mir3960, Cntrl, Rab14, Morn5, Ndufa8, Arpc5l, Golga1, Ppp6c, Qtman, Nr4a2, Psmd14, Phospho2, Cfap210, Ssb, Hat1, Sp3, Rbm45, Ube2e3,
Itprid2, Nup35, Zc3h15, Calcrl, Clp1, Mtch2, Kbtbd4, Ndufs3, Slc39a13, Ddb2, Hsd17b12, Ttc17, 2810002D19Rik, Commd9, Hipk3, Elp4, Immp1l, Lin7c, Cdin1, Gm13977, Srp14, Ino80, Fam227b, Usp8, Ciao1,
Tmem127, Zc3h6, Gm10762, Gpcpd1, Shld1, Mkks, Slx4ip, Gm56450, Tasp1, Sec23b, Smim26, Nxt1, Fam110a, Tbc1d20, Rbck1, Tm9sf4, Asxl1, 2500004C02Rik, Mmp24os1, Rpn2, Mroh8, Ralgapb, Dhx35, Ift52, Ywhab,
Pigt, Zfp335, ENSMUSG00000085129, Cse1l, Ddx27, Znfx1, Zfas1, Gm25878, ENSMUSG00000098430, Ptpn1, Rae1, Vapb, Dido1, Gid8, Rtel1, Zgpat, Arfrp1, Dnajc5, Prpf6, Rgs19, Pex2, Rbis, Mfn1, Ankrd50, Nhlrc3,
Proser1, Selenot, Serpini1, Etfdh, 4930579G24Rik, Sh2d2a, Mrpl24, Mettl25b, Isg20l2, Gpatch4, 1700113A16Rik, Cks1b, Shc1, Pygo2, Ube2q1, 4632404H12Rik, Rab13, Rps27, S100a3, Rfx5, Lysmd1, Scnm1, Gabpb2, Gm16740, Cdc42se1,
Mllt11, Ensa, Otud7b, Sf3b4, ENSMUSG00000097204, Bola1, Txnip, Gm5544, Atp1a1, Sike1, Dclre1b, Ap4b1, Gm43064, Ptpn22, Magi3, St7l, Capza1, Psma5, ENSMUSG00000085102, ENSMUSG00000088185, Gm43435, Taf13, Prpf38b, Arln, 4933405D12Rik,
Mettl14, Rpl34, Gm42997, Aimp1, Tbck, Gtf2b, Spata1, Gng5, Rpf1, Ccnc, Fbxl4, Mdn1, Lyrm2, Pnrc1, Slc35a1, Bag1, Chmp5, Nfx1, Fam219a, Dnai1, Dnajb5, Vcp, Tesk1, Clta, Gne,
Rnf38, Zcchc7, Dcaf10, Erp44, Invs, Tex10, Txn1, Dmac1, Rraga, Haus6, Klhl9, Gm26566, Tmem59, Tceanc2, Czib, Scp2, Orc1, Prpf38a, Kti12, Nrdc, Pdzk1ip1, Ccdc163, Mmachc, Ybx1, Gm37817,
Ppcs, Zmynd12, Zfp69, Smap2, Mycbp, Sf3a3, Yrdc, 1110065P20Rik, Thrap3, Zcchc17, Snrnp40, Ythdf2, ENSMUSG00000077323, Gm28872, Taf12, Snora73a, Snhg3, Med18, Dnajc8, Eya3, Stx12, Gm13033, Fgr, Tmem222, Gpn2,
Maco1, Gale, Eloa, ENSMUSG00000059291, Ddost, Ubr4, Zbtb17, Spen, Miip, Fv1, Dnajc11, Icmt, Slc35e2, Sdf4, B3galt6, Isg15, Gatad1, Fgl2, Psmc2, Dnajc2, Tomm7, Cdk5, Abcf2, 1700096K18Rik, Ube3c,
Dnajb6, ENSMUSG00000053121, Hadha, Hadhb, Ost4, Gm43809, Mrpl33, Rnf4, Nop14, Grk4, Fbxl5, Gm43182, Qdpr, Lcorl, ENSMUSG00000105459, Smim14, Gm43552, ENSMUSG00000107195, Txk, Polr2b, Noa1, Utp3, Gm9958, G3bp2, Nup54,
Sec31a, Gbp9, Fbrsl1, Gm42596, Ddx51, Noc4l, Pitpnb, ENSMUSG00000099219, Gm27680, Tfip11, Gltp, Srsf9, Fbxw8, Rbm19, Kdm2b, Mlxip, Gm15747, Kntc1, Rsrc2, Vps37b, ENSMUSG00000106261, Gm43481, Rfc2, Por, Styxl1,
Mdh2, Lrwd1, Alkbh4, Prkrip1, Pop7, 9130604C24Rik, Mospd3, ENSMUSG00000105408, Zfp113, Dnaaf5, ENSMUSG00000086873, Actb, Zdhhc4, ENSMUSG00000089889, Rac1, Eif2ak1, Pdap1, Bud31, Zfp655, Lnx2, Polr1d, Uspl1, Mm2pr, Hsph1, Pon2,
Rpa3, Umad1, Gm45062, Glcci1, Smim30, 1110019D14Rik, Wasl, Pot1a, Zfp800, ENSMUSG00000087846, Tmem209, Ssmem1, Exoc4, Gm1401, Bpgm, Agbl3, Cyren, Stmp1, Kdm7a, Gm49041, Ssbp1, Zyx, Gm44284, Gimap9, Gimap6,
Malsu1, Ccdc126, Pals2, Skap2, Gm44077, Lsm5, Kbtbd2, ENSMUSG00000108080, Nt5c3, Lancl2, Mad2l1, Il12rb2, Rnf103, Ino80b, Dguok, Nagk, Gmcl1, Gm44036, Arhgap25, Gm44198, Aplf, E230015B07Rik, Cnbp, ENSMUSG00000107798, Sec61a1,
Gm44430, Ccdc174, Gm44712, Mitf, Arl8b, Ogg1, Gm15492, Mkrn2, Raf1, ENSMUSG00000107994, Atp6v1e1, M6pr, Gm5112, Cdca3, Usp5, Ing4, Gm44597, ENSMUSG00000107946, Ddx47, Strap, Irag2, Ergic2, 4732416N19Rik, Caprin2, Amn1,
Tfpt, Prpf31, Ncr1, Zfp524, Fiz1, Zfp787, Gm45841, Gm36371, Chmp2a, Ube2m, Mzf1, Prkd2, Ccdc61, Mypop, Sympk, Foxa3, Ercc1, Ercc2, Relb, Rps19, Arhgef1, Dmac2, Snrpa, Actmap, Zfp607b,
Plekhg2, Psmd8, Alkbh6, Proser3, Mir9769, Lin37, Zbtb32, Gm12758, ENSMUSG00000086526, Nr1h2, Gm15545, Prmt1, Ftl1, ENSMUSG00000110350, Nucb1, Dbp, Gtf2h1, Hps5, Tsg101, Spty2d1, Gm32031, Nipa2, ENSMUSG00000087178, Tm2d3, Mef2a,
Gm44686, AU020206, Polg, ENSMUSG00000108599, Rps17, 2900076A07Rik, Gm45845, Il16, Abhd17c, ENSMUSG00000097016, 2310010J17Rik, Alg8, Ints4, Ipo7, Zfp143, ENSMUSG00000073867, Wee1, Eif4g2, Usp47, Bmal1, Gm44777, Rps15a, Rbbp6, ENSMUSG00000108452, Arhgap17,
Xpo6, Tufm, Atxn2l, Cd2bp2, Armc5, Tial1, Gm32816, Gm44672, Edrf1, Zfp511, Tubgcp2, Sirt3, Psmd13, Hras, Lrrc56, Xab2, Pet100, Shcbp1, Arhgef7, ENSMUSG00000098322, Tti2, Snord13, Ppp2cb, Gsr, Gtf2e2,
ENSMUSG00000049476, Gm29243, Frg1, Ufsp2, Cfap96, Naf1, Zfp868, Sugp1, Mau2, Cope, Ddx49, Upf1, Uba52, Kxd1, Pik3r2, ENSMUSG00000100691, Ccdc124, Rpl18a, Babam1, Colgalt1, Rab8a, Gm16091, Ap1m1, Tmem184c, Mmaa,
ENSMUSG00000097174, Anapc10, Abce1, Gm26887, Tent4b, Nudt21, Ogfod1, Psme3ip1, Rspry1, Usb1, Cfap20, Gins3, Ciao2b, Cbfb, Tmem208, Fbxl9, Atp6v0d1, ENSMUSG00000104168, Nfatc3, Slc7a6os, Prmt7, Sntb2, Cog8, Nip7, Nfat5,
Psmd7, Txnl4b, Dhx38, Dhodh, Aars1, Glg1, Mon1b, Gan, Cox4i1, Emc8, Gm27021, Map1lc3b, Klhdc4, ENSMUSG00000077421, Zc3h18, Ankrd11, 2810013P06Rik, Rpl13, ENSMUSG00000064450, Cog2, Fsaf1, Gnpat, Rbm34, Cwf19l2, Kdm4d,
Chordc1, Ppan, Keap1, Kri1, Dpy19l1, Gm47772, Herpud2, Gm29642, Septin7, 4930517E14Rik, Hyls1, Pate2, Ccdc15, Gm30373, Hinfp, Ube4a, Sidt2, Gm5617, Rbm7, Sdhd, Timm8b, Sik2, Ddx10, Hmg20a, Peak1,
Snupn, Cox5a, Fam219b, ENSMUSG00000097445, Rplp1, Pdcd7, Plekho2, Polr2m, Ccpg1, Pierce2, Pigb, Pigbos1, Rsl24d1, Tmod3, Cgas, Slc17a5, Cdc50a, 4930429F24Rik, 4930554C24Rik, Tent5a, Ibtk, ENSMUSG00000103715, Cyb5r4, U2surp, Gm28424,
ENSMUSG00000100522, Copb2, ENSMUSG00000051074, Nck1, Aste1, Nek11, Atp2c1, Rpl29, Rbm5, Ndufaf3, ENSMUSG00000092915, ENSMUSG00000103103, Mir191, Ip6k2, Nckipsd, Kif9, Klhl18, Mlh1, Epm2aip1, Clasp2, Cnot10, Fyco1, Otud5, Rbm3, Rbm3os,
1810030O07Rik, Ddx3x, Mmgt1, Bcap31, Abcd1, Tab3, Atp7a, Rpl36a, Ribc1, Smc1a, Kdm5c, Sat1, Tceanc, Tcea1, Rrs1, Snhg6, Tcf24, Tram1, Mcm3, Gm20587, Kcnq5, Smap1, Lmbrd1, Phf3, Imp4,
Vma22, Uggt1, Kansl3, Actr1b, Vwa3b, Mgat4a, Mrpl30, Mitd1, Uxs1, Mettl21c, Wdr75, Gm17767, Stat1, Hibch, Stk17b, Bzw1, Gm20257, Casp8, Stradb, Trak2, Fzd7, Sumo1, Nop58, Bmpr2, Wdr12,
Eef1b2, Ndufs1, Creb1, Ikzf2, ENSMUSG00000094655, ENSMUSG00000094050, ENSMUSG00000093843, Ctdsp1, Zfp142, Bcs1l, Cnppd1, Retreg2, Chpf, Farsb, Acsl3, Utp14b, Mrpl44, Fam124b, Cul3, Rhbdd1, Agfg1, ENSMUSG00000093782, A630001G21Rik, Gpr55, Gm28100,
Armc9, Gm15370, Gm15371, Lrrfip1, Ube2f, D2hgdh, Gin1, Ppip5k2, ENSMUSG00000103348, Bcl2, Vps4b, Nifk, Rnu4atac, ENSMUSG00000107722, Gm27184, Tmem185b, Insig2, Gm37174, Mcm6, Cxcr4, Il24, Rab29, Lax1, Adipor1, Rabif,
Ptprv, Ptpn7, Ipo9, ENSMUSG00000104509, Zfp281, Platr23, Rgs2, Tpr, Odr4, Edem3, 2810414N06Rik, Smg7, Rnasel, C230024C17Rik, Cep350, ENSMUSG00000102833, Axdnd1, Fam20b, Ralgps2, Cop1, 4930523C07Rik, ENSMUSG00000104111, Rc3h1, Zbtb37, Gm23212,
Gorab, 1700029M03Rik, Tiprl, Pogk, Tmco1, Sh2d1b1, Dusp12, Gm26620, Mpz, Sdhc, Tomm40l, Dedd, ENSMUSG00000091993, Pex19, Dcaf8, Igsf9, Slamf8, Ifi206, Ifi204, Or10aa1, Fh1, Kmo, Hnrnpu, Lbr, Rab3gap2,
Gm37095, Ppp2r5a, ENSMUSG00000097416, Cr1l, Zbtb2, Lrp11, Ppil4, Ginm1, Stxbp5, 4930598N05Rik, Gm31904, Fbxo30, ENSMUSG00000097007, Ltv1, Aig1, Gm37299, Cited2, Abracl, ENSMUSG00000110958, Map3k5, Bclaf1, ENSMUSG00000069713, Hbs1l, Tbpl1, LOC139637970,
Ncoa7, Gtf3c6, ENSMUSG00000065870, Snord3a, Gopc, Gm47580, Tbc1d32, Serinc1, Lims1, Mcu, ENSMUSG00000071280, Anapc16, Ascc1, Slc29a3, Ppa1, Srgn, Slc25a16, Nrbf2, Cabin1, LOC139637955, Pttg1ip, Cfap410, Gatd3a, Trappc10, Polrmt,
Rnf126, Ptbp1, E130317F20Rik, Arid3a, Midn, 2310011J03Rik, Uqcr11, Tcf3, Klf16, Izumo4, Dot1l, Zbtb7a, Apba3, Fzr1, Dohh, Ncln, Nopchap1, ENSMUSG00000112326, Arl1, Gm4925, Utp20, Scyl2, 1500026H17Rik, Slc25a3, Nedd1,
Gm29684, Socs2, 5730420D15Rik, ENSMUSG00000112082, Gm34983, Zdhhc17, Osbpl8, Bbs10, Yeats4, Gm48772, Dyrk2, ENSMUSG00000111926, Gm35696, Tbk1, Xpot, Kics2, Mirlet7i, ENSMUSG00000112237, Mettl1, Eef1akmt3, Cdk4, Mars1, Ptges3, Esyt1, Gm29585,
Ikzf4, Gm26876, Dgka, Pym1, Tespa1, Sfi1, Gm12735, Eif4enif1, Morc2a, Tug1, Sf3a1, Ccdc157, Thoc5, Ewsr1, Rhbdd3, Ykt6, Tmed4, H2az2, Fignl1, Etaa1, ENSMUSG00000086468, Rab1a, Wdpcp, Mdh1, Xpo1,
Pnpt1, Rps27a, Clhc1, Rtn4, Mat2b, Ttc1, Garin3, Hnrnph1, D930048N14Rik, Sec24a, Cdkl3, Rad50, Cdc42se2, Lyrm7, Sap30l, 2010001A14Rik, Irgm2, Zfp672, Gm12258, Cops3, Gid4, Atpaf2, Alkbh5, Top3a, Smcr8,
Tmem11, Map2k3, Map2k3os, Ulk2, Zswim7, Ttc19, Ncor1, Snord49b, Snord49a, 2410006H16Rik, Zfp287, Cox10, ENSMUSG00000087497, Elac2, Zkscan6, Rpl26, Snord118, Vamp2, Eif4a1, Kctd11, Bacc1, Zfp3, Dhx33, Derl2, Mis12,
Xaf1, Ube2g1, Pafah1b1, Mnt, Inpp5k, Glod4, Mrm3, Flot2, Traf4, Supt6, Sdf2, Bltp2, Wsb1, Evi2b, ENSMUSG00000084969, Cct6b, Zfp830, Lig3, Gm11423, Slfn8, ENSMUSG00000064856, Ddx52, Synrg, Aatf, Myo19,
Pigw, Znhit3, Med13, Tubd1, Rps6kb1, Vmp1, Ptrh2, Ska2, Prr11, ENSMUSG00000095969, ENSMUSG00000096205, ENSMUSG00000084796, Srsf1, Gm11508, Mmd, Lrrc59, Kat7, Gm11520, Hoxb4, Snx11, Mrpl10, Lrrc46, Pip4k2b, Mir8102, Snora21,
Rpl23, Lasp1, Cdk12, Zpbp2, Cdc6, Rara, Ccr7, ENSMUSG00000086163, ENSMUSG00000087265, Klhl11, Nkiras2, Stat5b, Coasy, Psmc3ip, Retreg3, Tubg1, Vps25, Ifi35, Nmt1, Hexim2, Plekhm1, Arf2, Kansl1, Cdc27, Myl4,
Taco1, ENSMUSG00000085255, Map3k3, Strada, Ddx42, Ccdc47, Ftsj3, Psmc5, Ern1, Pecam1, Milr1, 1810010H24Rik, Cep112, Amz2, Arsg, Slc16a6, Nat9, Slc38a12, Mrpl58, Armc7, Slc25a19, Tmem94, Recql5, Sap30bp, Unk,
Jmjd6, Mettl23, Snhg20, ENSMUSG00000088529, Mir6516, Sec14l1, Gm34418, Syngr2, Gm20708, Cyth1, Cbx8, Rnf213, Tepsin, Ndufaf8, Dus1l, Metrnl, Cenpo, Ptrhd1, Itsn2, Gm3625, Ldah, Ttc32, Rdh14, Nol10, ENSMUSG00000114024,
Odc1, Ywhaq, Gm4419, Id2, ENSMUSG00000113669, Eipr1, Cbll1, Nampt, Crppa, ENSMUSG00000091007, Ifrd1, Gm7008, Mir1938, Ap4s1, Gm10465, Foxa1, Pnn, Gm527, Mgat2, Rpl36al, Klhdc2, Nemf, Sos2, Tmx1, Frmd6,
ENSMUSG00000113900, Pcnx4, Trmt5, Slc38a6, Prkch, Gm48823, Snapc1, Ppp2r5e, Syne2, Zfyve26, Dcaf5, Numb, Mideas, Aldh6a1, Lin52, Eif2b2, Acyp1, Tmed10, Gm47819, ENSMUSG00000088403, Gstz1, Pomt2, Snw1, Sel1l, 1700064M15Rik,
Gm47207, Efcab11, Tdp1, Ccdc88c, Trip11, ENSMUSG00000093579, Btbd7, ENSMUSG00000088789, Atg2b, Gskip, Tecpr2, Cinp, Gm48405, 6030440G07Rik, Traf3, Trmt61a, Coa8, Bag5, Inf2, Akt1, Brf1, Tedc1, Sp4, 2810429I04Rik, ENSMUSG00000053499,
Klf6, Wdr37, Gm48374, Larp4b, Stard3nl, Gm42683, Aoah, Gm11292, Zfp322a, Abt1, H1f4, H2bc4, H2ac6, ENSMUSG00000104997, H4c2, ENSMUSG00000075029, E2f3, Uqcrfs1, Gmds, ENSMUSG00000113965, Wrnip1, Serpinb9, Gm47065, Cdyl, Fars2
